# superoxide metabolic process (GO:0006801)

Organism: Mus musculus
Source: miEAA, GO Annotations indirect mature

microRNAs (25):
mmu-miR-1192, mmu-miR-1195, mmu-miR-1199-5p, mmu-miR-1264-3p, mmu-miR-129-5p, mmu-miR-136-5p, mmu-miR-137-3p, mmu-miR-146a-5p, mmu-miR-149-5p, mmu-miR-15a-5p, mmu-miR-21a-5p, mmu-miR-23b-3p, mmu-miR-26a-5p, mmu-miR-298-5p, mmu-miR-3065-5p, mmu-miR-3082-5p, mmu-miR-3089-5p, mmu-miR-340-5p, mmu-miR-3961, mmu-miR-495-3p, mmu-miR-668-3p, mmu-miR-709, mmu-miR-713, mmu-miR-759, mmu-miR-9-5p
